# regulation of heme biosynthetic process

Organism: Gallus gallus
Source: Gene Ontology annotations
Aspect: biological process
Evidence codes: IEA electronic annotation

Any process that modulates the frequency, rate or extent of the chemical reactions and pathways resulting in the formation of heme.

Genes annotated directly (1):
- SRRD (SRR1 domain containing): involved in, IEA

Further genes annotated to more specific terms (3):
ABCB7, FAM210B, SLC6A9

Identifier: GO:0070453
Synonyms: regulation of haem biosynthesis; regulation of haem biosynthetic process; regulation of heme anabolism; regulation of heme biosynthesis; regulation of heme formation; regulation of heme synthesis
Parent terms: is a regulation of tetrapyrrole biosynthetic process
Regulates: regulates heme biosynthetic process
Child terms with annotated genes: positive regulation of heme biosynthetic process (3)
